Organism: Homo sapiens
Source: Comparative Toxicogenomics Database

Marker or mechanism genes (7):
- ABCB4 (ATP binding cassette subfamily B member 4): PMID 8698195
- COL1A1 (collagen type I alpha 1 chain): PMID 25055964
- EGR1 (early growth response 1): PMID 25055964
- ITGB6 (integrin subunit beta 6): PMID 25055964
- KRT19 (keratin 19): PMID 25055964
- TGFB2 (transforming growth factor beta 2): PMID 25055964
- TIMP1 (TIMP metallopeptidase inhibitor 1): PMID 25055964

Disease: Cholangitis
Identifier: MESH:D002761
